Organism: Homo sapiens
Source: Harmonizome dataset GO Biological Process Annotations 2023
Set type: biological process
Association: gene-biological process associations from curated gene annotations
Measurement: association by literature curation

Genes (35):
AFF3 CACNA1C CREBBP CTNNB1 CYP26B1 ECE1 FBXW4 GLI3 HDAC1 HDAC2 HOXA11 INTU MAP3K20 MBNL1 MEGF8 MYH3 NIPBL NOG OSR2 OXSR1 PTCH1 RARG SALL1 SHH SKI
TBX2 TBX3 TBX4 TBX5 TFAP2A TGFB2 TWIST1 WDPCP WNT7A ZNF358

Set: embryonic limb morphogenesis
The process, occurring in the embryo, by which the anatomical structures of the limb are generated and organized. A limb is an appendage of an animal used for locomotion or grasping. (Gene Ontology, GO_0030326)
Link: http://amigo.geneontology.org/amigo/term/GO_0030326
